Organism: Homo sapiens
Source: ChEA3 tissue library, heart
Content: genes co-expressed with the factor in samples of this tissue

Co-expressed genes (300):
BROX, CYP20A1, PRPS2, ZNF20, CCDC149, ZNF10, ZNF667, PF4V1, REDIC1, RP11-889L3.1, PARP1P1, LAT2, VDAC1P5, PINX1, TRDMT1, CTD-2369P2.10, CSTPP1, SNRPCP3, CPB1, MGAT5B, RUNDC1, TSPAN10, KIAA1549, DOLPP1, GJB4,
RGS11, MAD2L1BP, CCDC162P, LGR6, TMEM119, SVIP, PIP4K2A, NRG2, UXS1, IRAG2, BRCA1, FUNDC1, PNPT1, NCBP2AS2, RFC2, SCLT1, ZNF335, DEDD2, RPUSD3, FBXL4, LSAMP, ZNF641, DNAAF5, WDR41, NCK2,
LRP2BP, MCU, CEP120, TMEM168, TRIM41, LEPR, PLEKHG4B, CMIP, EFNA5, MYLIP, H2AC18, IMPA2, REV1, PDCD5, RNF220, NSRP1, EMC3, WASF1, EGR3, MED16, BRD9, STK4, TRIP11, GTF3C5, MRPL4,
H2BC4, PDCD4, KLHL25, EIF2AK2, AC240274.1, NRAS, SH3BGRL, UBE2E3, EMC1, ARHGAP10, HYCC1, FNDC3A, STAU2, TSPAN14, C5orf24, PGRMC1, UPF1, FYTTD1, G3BP1, RGS18, GNG11, NEDD8, ITFG1, PPM1L, KNL1,
ST3GAL6, SENP3, KIF2A, AC113404.1, BCAP29, MTND5P10, PPBP, ALMS1, MINK1, FTH1P2, HMBOX1, MAP3K7CL, BTBD2, PTPRJ, CLOCK, GAN, ITGB3, TAB2, GPR22, SH3BP4, OST4, ATF7, HNRNPUL2-BSCL2, RAB6A, F13A1,
BIRC5, YIPF4, FNIP2, TPX2, DOCK8, BEX3, DMTN, GPBP1L1, CAVIN2, SPNS1, BCLAF1, ZNF292, DNM1L, F11R, SLC44A2, H2AZ2, TRAM1, NFAT5, HMGCS1, GOSR1, FTO, TPR, MATR3, FAM78A, DCP2,
RAD23B, LUC7L2, NPEPPS, ZFAND5, USP33, EIF3M, IQGAP1, TMEM59, MRPS7, MAPRE2, TM4SF1, YWHAZ, XPO1, TUBA4A, RBBP4, TAX1BP1, SND1, TGFB1, MORN4, EIF4G3, BCL2L1, LARP1, ABL2, RUFY1, ECE1,
TXLNA, TLN1, CDC5L, ITGA2B, SAT1, BLTP3A, PTGS1, PPP1R12A, YWHAQ, EIF4EBP2, SEC61A1, GNAI3, MAP1B, KAT6A, NCKAP1, TMEM182, ILF3, TMSB4X, RBM20, PTEN, VDAC3, CFAP299, MAGED1, HNRNPH1, SLC26A4,
CCND1, RP11-541M12.3, HTR7, FLNA, DCBLD2, AK5, ANXA10, C3orf62, TXNRD1, RHOA, TAGLN2, ZC3HAV1, IFNE, NT5E, LPP, H2AC19, BMAL2, MAPK9, MPP4, NLRP10, RP11-439M15.1, SLC22A13, RAB43P1, SLC1A1, UBAP2L,
H4C8, GPR150, ADAMTS6, PGAM1P7, CALM3, CFAP206, DOCK10, RP11-613M10.8, AC127070.1, RP11-395C17.1, SLFN12, SLC4A7, NRIP3, HINT3, MIPOL1, GALNT5, LOXL3, TMX2P1, MMP1, RPS20P15, TMEM200A, HSPA13, FGF5, ITGA2, NCOA4,
TCP11L1, C8orf48, RGS4, RGS7, ATP8B1, RFX8, RND3, RP1-34B20.21, TBC1D23, PLOD2, ERMN, ASCC3, FAM171B, CACNA2D1, CCDC89, MBNL1, FBN1, TIGD6, CTD-2547E10.3, CCIN, MYH9, KLHL11, SLC7A5P1, RP11-582E3.4, CDH6,
C9orf43, RPS11P5, QRFP, RP11-201K10.3, PRDX3P4, ENDOD1, PAPPA, FRMD6, MET, LIPG, EVA1A, AXL, H2AC15, UBA6, C2CD2, WDR36, CTC-340A15.1, H2AC14, H2AC4, DSEL, MYO1B, ADAM9, FCRLB, GALNT4, RP2

Transcription factor: ZNF175 (zinc finger protein 175)
